Organism: Aspergillus nidulans FGSC A4
Source: Gene Ontology annotations
Aspect: molecular function
Evidence codes: IEA electronic annotation

Genes annotated directly (2):
- ANIA_03747: enables, IEA
- ramB: contributes to, IEA | enables, IEA

Further genes annotated to more specific terms (3):
- ANIA_01981
- ANIA_04341 (uncharacterized protein)
- cdc43

GO term: protein geranylgeranyltransferase activity
Catalysis of the covalent addition of a geranylgeranyl (20-carbon isoprenoid) group via thioether linkages to a cysteine residue at or near the C terminus of a protein.
Identifier: GO:0004661
Synonyms: protein-cysteine geranylgeranyltransferase activity
Parent terms: is a protein prenyltransferase activity
Child terms with annotated genes: CAAX-protein geranylgeranyltransferase activity (2); Rab geranylgeranyltransferase activity (3)
